Organism: Rattus norvegicus
Source: Alliance of Genome Resources disease annotations
Evidence codes: IDA direct assay; IEA electronic annotation

Associated genes (9):
- Alad (aminolevulinate dehydratase): implicated, IDA PMID:3679087
- Alas2 (5'-aminolevulinate synthase 2): implicated via orthology, IEA based on ALAS2 (Hsa)
- B2m (beta-2 microglobulin): implicated via orthology, IEA based on B2m (Mmu)
- Hamp (hepcidin antimicrobial peptide): implicated via orthology, IEA based on HAMP (Hsa)
- Hfe (homeostatic iron regulator): implicated via orthology, IEA based on HFE (Hsa)
- Hjv (hemojuvelin BMP co-receptor): implicated via orthology, IEA based on HJV (Hsa)
- Hmox1 (heme oxygenase 1): implicated via orthology, IEA based on Hmox1 (Mmu)
- Tfr2 (transferrin receptor 2): implicated via orthology, IEA based on TFR2 (Hsa)
- Tnf (tumor necrosis factor): implicated via orthology, IEA based on TNF (Hsa)

Further genes annotated to more specific terms (4):
- Fth1-ps5 (ferritin heavy chain 1, pseudogene 5)
- Fth1 (ferritin heavy chain 1)
- Slc40a1 (solute carrier family 40 member 1)
- Bmp2 (bone morphogenetic protein 2)

Disease: hemochromatosis
A metal metabolism disorder characterized by the accumulation of iron in various organs of the body.
Identifier: DOID:2352
Synonyms: bronzed cirrhosis; bronze diabetes; Familial Hemochromatoses; Familial Hemochromatosis; Genetic Hemochromatoses; Genetic Hemochromatosis
Parent terms: is a metal metabolism disorder; is a Iron Overload
Child terms with annotated genes: hemochromatosis type 4 (1); hemochromatosis type 1 (2); hemochromatosis type 3 (1); hemochromatosis type 5 (2); hemochromatosis type 2 (2)
